GO term: protein localization to heterochromatin
Species: Schizosaccharomyces pombe
Database: Gene Ontology annotations
Description: Any process in which a protein is transported to, or maintained at, a part of a chromosome that is organized into heterochromatin.
Identifier: GO:0097355
Synonyms: protein localisation to heterochromatin
Parent terms: is a protein localization to chromatin
Aspect: biological process
Evidence codes: IMP mutant phenotype

Genes annotated directly (1):
- lem2 (LEM domain nuclear inner membrane protein Heh1/Lem2): involved in, IMP PMID:27451393
